Disease: mitochondrial DNA depletion syndrome 19
Species: Homo sapiens
Database: Rat Genome Database disease ontology annotations
Description: A mitochondrial DNA depletion syndrome that has material basis in compound heterozygous mutation in the SLC25A10 gene on chromosome 17q25.3.
Identifier: DOID:0070450
Synonyms: MTDPS19; SLC25A10-RELATED CONDITION
Parent terms: is a autosomal recessive disease; is a mitochondrial DNA depletion syndrome
Evidence codes: IAGP association of genotype and phenotype

Genes annotated directly (1):
- SLC25A10 (solute carrier family 25 member 10): IAGP from OMIM; IAGP from ClinVar PMID:25741868; IAGP from ClinVar PMID:29211846
